Organism: Canis lupus familiaris
Source: Gene Ontology annotations
Aspect: molecular function
Evidence codes: IBA biological aspect of ancestor; IEA electronic annotation; ISS sequence or structural similarity

Genes annotated directly (3):
- INPP5J (inositol polyphosphate-5-phosphatase J): enables, IBA; IEA
- INPP5K (inositol polyphosphate-5-phosphatase K): enables, IEA; IBA
- INPPL1 (inositol polyphosphate phosphatase like 1): enables, IEA; ISS

Genes annotated directly: enables, IEA (5):
- INPP5E (inositol polyphosphate-5-phosphatase E)
- PTPRQ (protein tyrosine phosphatase receptor type Q)
- SYNJ2 (synaptojanin 2)
- INPP5D (inositol polyphosphate-5-phosphatase D)
- OCRL (OCRL inositol polyphosphate-5-phosphatase)

GO term: phosphatidylinositol-3,4,5-trisphosphate 5-phosphatase activity
1,2-diacyl-sn-glycero-3-phospho-(1D-myo-inositol-3,4,5-trisphosphate) + H2O = 1,2-diacyl-sn-glycero-3-phospho-(1D-myo-inositol-3,4-bisphosphate) + phosphate.
Identifier: GO:0034485
Parent terms: is a phosphatidylinositol trisphosphate phosphatase activity; is a phosphatidylinositol phosphate 5-phosphatase activity
